Organism: Saccharomyces cerevisiae S288C
Source: Gene Ontology annotations
Aspect: molecular function
Evidence codes: IDA direct assay; IPI physical interaction

Genes annotated directly (2):
- RRN3: enables, IDA PMID:11032814; IPI with RPA43 (has input RPA43) PMID:11032814
- SPT5 (transcription elongation factor SPT5): enables, IDA (has input RPA34; has input RPA49; has input RPA190; has input RPA135) PMID:21467036

GO term: RNA polymerase I core binding
Binding to a RNA polymerase I core enzyme, a multisubunit eukaryotic nuclear RNA polymerase typically composed of seventeen subunits.
Identifier: GO:0001042
Parent terms: is a RNA polymerase core enzyme binding
